Disease: neuronal ceroid lipofuscinosis 7
Species: Rattus norvegicus
Database: Alliance of Genome Resources disease annotations
Description: A neuronal ceroid lipofuscinosis that is characterized by late-infantile onset of symptoms (seizures or motor impairment followed by mental regression, myoclonus, speech impairment, loss of vision, and personality disorders) and has material basis in homozygous or compound heterozygous mutation in the MFSD8 gene on chromosome 4q28.
Identifier: DOID:0110722
Synonyms: CLN7
Parent terms: is a autosomal recessive disease; is a neuronal ceroid lipofuscinosis
Evidence codes: IEA electronic annotation

Associated genes (3):
- Mfsd8 (major facilitator superfamily domain containing 8): implicated via orthology, IEA based on Cln7 (Dme), MFSD8 (Hsa), Mfsd8 (Mmu)
- Acvr1 (activin A receptor type 1): implicated via orthology, IEA based on sax (Dme)
- Acvrl1 (activin A receptor like type 1): implicated via orthology, IEA based on sax (Dme)
